Gene list: hepatocellular carcinoma
Species: Homo sapiens
Database: Harmonizome dataset PhosphoSitePlus Phosphosite-Disease Associations
Description: A primary malignant neoplasm of epithelial liver cells. It ranges from a well-differentiated tumor with EPITHELIAL CELLS indistinguishable from normal HEPATOCYTES to a poorly differentiated neoplasm. The cells may be uniform or markedly pleomorphic, or form GIANT CELLS. Several classification schemes have been suggested.. Tumors or cancer of the LIVER.|A malignant tumor that arises from hepatocytes. Hepatocellular carcinoma is relatively rare in the United States but very common in all African countries south of the Sahara and in Southeast Asia. Most cases are seen in patients over the age of 50 years, but this tumor can also occur in younger individuals and even in children. Hepatocellular carcinoma is more common in males than females and is associated with hepatitis B, hepatitis C, chronic alcohol abuse and cirrhosis. Serum elevation of alpha-fetoprotein occurs in a large percentage of patients with hepatocellular carcinoma. Grossly, hepatocellular carcinoma may present as a single mass, as multiple nodules, or as diffuse liver involvement. Microscopically, there is a wide range of differentiation from tumor to tumor (well differentiated to poorly differentiated tumors). Hepatocellular carcinomas quickly metastasize to regional lymph nodes and lung. The overall median survival of untreated liver cell carcinoma is about 4 months. The most effective treatment of hepatocellular carcinoma is complete resection of the tumor. Lately, an increasing number of tumors have been treated with liver transplantation. --2002|A malignant tumor that arises from hepatocytes. Hepatocellular carcinoma is relatively rare in the United States but very common in all African countries south of the Sahara and in Southeast Asia. Most cases are seen in patients over the age of 50 years, but this tumor can also occur in younger individuals and even in children. Hepatocellular carcinoma is more common in males than females and is associated with hepatitis B, hepatitis C, chronic alcohol abuse and cirrhosis. Serum elevation of alpha-fetoprotein occurs in a large percentage of patients with hepatocellular carcinoma. Grossly, hepatocellular carcinoma may present as a single mass, as multiple nodules, or as diffuse liver involvement. Microscopically, there is a wide range of differentiation from tumor to tumor (well differentiated to poorly differentiated tumors). Hepatocellular carcinomas quickly metastasize to regional lymph nodes and lung. The overall median survival of untreated liver cell carcinoma is about 4 months. The most effective treatment of hepatocellular carcinoma is complete resection of the tumor. Lately, an increasing number of tumors have been treated with liver transplantation. (Experimental Factor Ontology, EFO_0000182)
Set type: disease
Association: protein-disease associations where mutation of phosphosite on protein is implicated in disease
Measurement: association by literature curation

Genes (10):
RXRA, PTK2, SMAD2, RELA, FOXA2, EGFR, STAT3, ITGB1, MET, TP53
